Phenotype: increased small intestinal crypt cell apoptosis
Species: Mus musculus
Database: Mouse Genome Informatics, Mammalian Phenotype annotations of single-gene genotypes
Description: increase in the number of small intestinal crypt cells undergoing programmed cell death
Identifier: MP:0008800
Parent terms: is a increased apoptosis; is a abnormal small intestinal crypt cell physiology

Genes whose perturbation gives this phenotype (4):
- Prkdc (protein kinase, DNA activated, catalytic polypeptide): Prkdc<tm1.1Bpcc>/Prkdc<tm1.1Bpcc> PMID:21482716
- Ptgs1 (prostaglandin-endoperoxide synthase 1): Ptgs1<tm1Unc>/Ptgs1<tm1Unc> PMID:11052981
- Tert (telomerase reverse transcriptase): Tert<tm3Rdp>/Tert<tm3Rdp> PMID:22341455
- Tigar (Trp53 induced glycolysis regulatory phosphatase): Tigar<Gt(EUCE0047g05)Hmgu>/Tigar<Gt(EUCE0047g05)Hmgu> PMID:23726973
